PRKCE (Homo sapiens): relations recorded in MSigDB transcription factor motif sets

PRKCE has its expression controlled by ARNT; EGR2; MAZ; MYC; MYCN; PAX4; PAX5; PITX2; RREB1; SP1; SREBF1; STAT5A; STAT6.